Organism: Homo sapiens
Source: Orphanet rare diseases and associated genes

Associated genes (2):
- CSPP1 (centrosome and spindle pole associated protein 1): disease-causing germline mutation(s) (loss of function), PMID:24360808
- KIAA0586 (KIAA0586): disease-causing germline mutation(s) (loss of function), PMID:26386044

Disease: Joubert syndrome with Jeune asphyxiating thoracic dystrophy
A rare genetic developmental defect during embryogenesis characterized by the association of the classic features of Joubert syndrome (congenital midbrain-hindbrain malformations causing hypotonia, abnormal breathing and eye movements, ataxia and cognitive impairment) together with the skeletal anomalies of Jeune asphyxiating thoracic dystrophy (short ribs, long and narrow thorax causing respiratory failure, short-limbs, short stature, and polydactyly). Additional variable manifestations include cystic kidneys, liver fibrosis, and retinal dystrophy.
Identifier: ORPHA:397715
Parent terms: is a Joubert syndrome; is a Short rib-polydactyly syndrome
